# muscle cell of abdominal 2 ventral longitudinal muscle 2

Organism: Drosophila melanogaster
Source: FlyBase phenotype annotations (phenotypic class, or the anatomical structure affected)

Any muscle cell (FBbt:00005074) that is part of some abdominal 2 ventral longitudinal muscle 2 (FBbt:00058530).

Genes whose perturbation gives this phenotype (1):
- numb (numb): numb<1> PMID:8426233

Identifier: FBbt:00000713
Synonyms: A2 VL2 cell
Parent terms: is a muscle cell of A1-7 ventral longitudinal muscle 2; is a abdominal 2 ventral longitudinal muscle cell; part of abdominal 2 ventral longitudinal muscle 2
